Organism: Homo sapiens
Source: miEAA, GO Annotations mature

microRNAs (2):
- hsa-miR-23a-3p
- hsa-miR-27a-3p

microRNA set: positive regulation of Fas signaling pathway (GO:1902046)
